DNAAF5
Homo sapiens, miEAA, miRTarBase mature

microRNAs (10):
- hsa-let-7b-5p
- hsa-miR-1-3p
- hsa-miR-1301-3p
- hsa-miR-149-5p
- hsa-miR-155-5p
- hsa-miR-16-5p
- hsa-miR-30a-5p
- hsa-miR-31-5p
- hsa-miR-615-3p
- hsa-miR-92b-3p
